development of primary female sexual characteristics
Homo sapiens, Harmonizome dataset GO Biological Process Annotations 2025

The process whose specific outcome is the progression of the primary female sexual characteristics over time, from their formation to the mature structure. The primary female sexual characteristics are the ovaries, and they develop in response to sex hormone secretion. (Gene Ontology, GO_0046545)

Link: http://amigo.geneontology.org/amigo/term/GO:0046545
Set type: biological process
Association: gene-biological process associations from curated gene annotations
Measurement: association by literature curation

Genes (8):
CCDC182, CYP19A1, FSHR, LHFPL2, NR2F2, NR5A1, NUP107, ZFP42
